Diarrhea
Homo sapiens, DisGeNET, curated associations

UMLS: C0011991
Class: Sign or Symptom

Associated genes (11):
- DGAT1 (diacylglycerol O-acyltransferase 1): score 0.44; CTD; 0 papers
- GUCY2C (guanylate cyclase 2C): score 0.43; CTD; 1 papers
- MYO5B (myosin VB): score 0.41; CTD; 1 papers
- SLC9A3 (solute carrier family 9 member A3): score 0.39; CTD; 1 papers
- CD14 (CD14 molecule): score 0.31; CTD; 1 papers
- IL1A (interleukin 1 alpha): score 0.31; CTD; 1 papers
- IL1RN (interleukin 1 receptor antagonist): score 0.31; CTD; 1 papers
- LTF (lactotransferrin): score 0.31; CTD; 1 papers
- PYY (peptide YY): score 0.31; CTD; 1 papers
- CSF3 (colony stimulating factor 3): score 0.30; CTD; 1 papers
- IFNA2 (interferon alpha 2): score 0.30; CTD; 1 papers
